Relations of Homo sapiens ATP6V1H in MSigDB transcription factor motif sets, through Pathway Commons

ATP6V1H has its expression controlled by ARNT; ELK1; JUN; MYC; ONECUT1.